# BIOCARTA_TNFR1_PATHWAY

Organism: Homo sapiens
Source: MSigDB 2026.2.Hs, BioCarta pathways

TNFR1 Signaling Pathway. TNFR1 (a.k.a. p55, CD120a) is the receptor for TNF(alpha) and also will bind TNF(beta). Upon binding TNF(alpha) a TNFR1+ cell is triggered to undergo apoptosis. This critical regulatory process is accomplished by activating the proteolytic caspase cascade that results in the degradation of many critical cellular proteins.

Members (29):
- ARHGDIB (Rho GDP dissociation inhibitor beta)
- BAG4 (BAG cochaperone 4)
- CASP2 (caspase 2)
- CASP3 (caspase 3)
- CASP8 (caspase 8)
- CRADD (CARD and death domain containing adaptor protein)
- DFFA (DNA fragmentation factor subunit alpha)
- DFFB (DNA fragmentation factor subunit beta)
- FADD (Fas associated via death domain)
- JUN (Jun proto-oncogene, AP-1 transcription factor subunit)
- LMNA (lamin A/C)
- LMNB1 (lamin B1)
- LMNB2 (lamin B2)
- MADD (MAP kinase activating death domain)
- MAP2K4 (mitogen-activated protein kinase kinase 4)
- MAP3K1 (mitogen-activated protein kinase kinase kinase 1)
- MAP3K7 (mitogen-activated protein kinase kinase kinase 7)
- MAPK8 (mitogen-activated protein kinase 8)
- PAK1 (p21 (RAC1) activated kinase 1)
- PAK2 (p21 (RAC1) activated kinase 2)
- PARP1 (poly(ADP-ribose) polymerase 1)
- PRKDC (protein kinase, DNA-activated, catalytic subunit)
- RB1 (RB transcriptional corepressor 1)
- RIPK1 (receptor interacting serine/threonine kinase 1)
- SPTAN1 (spectrin alpha, non-erythrocytic 1)
- TNF (tumor necrosis factor)
- TNFRSF1A (TNF receptor superfamily member 1A)
- TRADD (TNFRSF1A associated via death domain)
- TRAF2 (TNF receptor associated factor 2)
